# regulation of cell communication by electrical coupling

Organism: Macaca mulatta
Source: Gene Ontology annotations
Aspect: biological process
Evidence codes: IEA electronic annotation

Any process that modulates the frequency, rate or extent of cell communication via electrical coupling. Cell communication via electrical coupling is the process that mediates signaling interactions between one cell and another cell by transfer of current between their adjacent cytoplasms via intercellular protein channels.

Genes annotated directly (1):
- CASQ2 (calsequestrin 2): involved in, IEA

Further genes annotated to more specific terms (7):
A0A5F8APL3, SRI, CALM3, CALM2, GJD3, CALM1, PDE4D

Identifier: GO:0010649
Parent terms: is a regulation of cell communication
Regulates: regulates cell communication by electrical coupling
Child terms with annotated genes: negative regulation of cell communication by electrical coupling (1); regulation of cell communication by electrical coupling involved in cardiac conduction (7)
